GO0050873 brown fat cell differentiation
Homo sapiens, miEAA, miRWalk GO mature

microRNAs (60):
hsa-miR-15b-5p, hsa-miR-1226-3p, hsa-miR-423-5p, hsa-miR-1-3p, hsa-miR-320e, hsa-miR-335-5p, hsa-miR-128-3p, hsa-miR-130a-3p, hsa-miR-99a-5p, hsa-miR-346, hsa-miR-143-3p, hsa-miR-124-3p, hsa-miR-369-5p, hsa-miR-421, hsa-miR-182-5p, hsa-miR-101-3p, hsa-miR-106b-5p, hsa-miR-218-5p, hsa-miR-27b-3p, hsa-miR-22-3p, hsa-miR-378a-5p, hsa-miR-30a-5p, hsa-miR-130b-3p, hsa-miR-125b-5p, hsa-miR-193a-5p,
hsa-miR-133b, hsa-miR-138-5p, hsa-miR-192-5p, hsa-miR-92a-1-5p, hsa-miR-100-5p, hsa-miR-221-3p, hsa-miR-16-5p, hsa-miR-296-3p, hsa-miR-425-3p, hsa-miR-744-5p, hsa-miR-34a-5p, hsa-miR-17-5p, hsa-let-7b-5p, hsa-miR-26b-5p, hsa-miR-223-3p, hsa-miR-155-5p, hsa-miR-652-3p, hsa-let-7c-5p, hsa-miR-320a-3p, hsa-miR-93-3p, hsa-miR-181a-5p, hsa-miR-145-5p, hsa-miR-132-3p, hsa-miR-3934-5p, hsa-miR-133a-3p,
hsa-miR-96-5p, hsa-miR-32-5p, hsa-let-7a-5p, hsa-miR-20b-5p, hsa-miR-137-3p, hsa-miR-215-5p, hsa-miR-1908-5p, hsa-miR-98-5p, hsa-miR-23a-3p, hsa-miR-615-3p
